Organism: Saccharomyces cerevisiae S288C
Source: Alliance of Genome Resources disease annotations
Evidence codes: IEA electronic annotation

Associated genes (2):
- UPA1 (putative methyltransferase): implicated via orthology, IEA based on SPOUT1 (Hsa)
- UPA2 (putative methyltransferase): implicated via orthology, IEA based on SPOUT1 (Hsa)

Disease: neurodevelopmental disorder with poor growth, seizures, and brain abnormalities
An autosomal recessive intellectual developmental disorder characterized by poor overall growth with short stature and microcephaly, motor and speech delay, and mild-to-severely impaired intellectual development that has material basis in homozygous or compound heterozygous mutation in the SPOUT1 gene on chromosome 9q34.
Identifier: DOID:0070814
Synonyms: NEDGSB; SPOUT1-related disorder
Parent terms: is a autosomal recessive intellectual developmental disorder
